Organism: Homo sapiens
Source: Harmonizome dataset ESCAPE Omics Signatures of Genes and Proteins for Stem Cells
Set type: PubMedID
Association: gene-PubMedID associations by PubMedID of publication reporting gene signature
Measurement: association by data aggregation

Genes (1822):
TGIF1, CD4, MSGN1, JAML, EGF, SEC61G, ICMT, ANP32A, DACT1, NEIL1, MKNK1, PCDHGC3, CPA2, HNRNPA1, MB21D2, COQ10A, GLUL, PDGFC, KLHL2, REG3G, UPP1, CALM1, GJC1, CNTNAP1, MTHFD1,
ADNP, BAHD1, RASGRP1, KCNJ8, ATP8A1, ANKRD54, TAAR2, HAGH, RASAL2, USP49, EPHA3, CEMIP2, BMI1, ARHGAP4, TTYH1, SET, RNF220, IZUMO1, NPEPPS, ETFBKMT, ACTR3B, BRCA1, NFKBIL1, HOXA9, MESD,
TPTE2, SPACA5, MBP, STX1A, PTCH1, RNF125, HOXA10, MUC1, HAS3, CDIN1, SOX2, TSHZ2, ZNF394, MTSS1, TP53BP1, BMP4, TDH, LETMD1, CRISPLD1, N4BP2, CLDN3, FMN1, ENO4, ZC3HAV1, MBD6,
JAKMIP1, PITPNM3, KIRREL2, DACT2, ADIPOR2, LNX1, CCKAR, PDPN, CDH1, H1-5, CCDC38, MYC, RELL1, WDR5, NTRK2, RCN1, NUCKS1, SATB1, FCHO2, RNASEH2B, CCDC160, LPAR4, ARL6IP5, SEZ6, ETV4,
RHOB, CKAP2L, KHSRP, POLR2M, TFCP2L1, PPP2R2B, HARBI1, CHML, SAA4, FAM91A1, HOXA7, RFX1, PLPP3, NHSL1, FRAT2, ZNF496, OR4K2, FIGNL1, VANGL1, STMN2, BHLHE40, ROBO2, MMACHC, CDHR1, CNTF,
ZNF526, TSLIG3A, EEFSEC, CYSLTR1, PAX7, DNMT3A, CBX3, PLEKHG1, CLDN14, RPS21, TRIL, SLC12A9, RPAP1, ZFR2, RPIA, DOC2B, PTK7, HSPB1, GLOD5, SFTPD, PRSS50, CERKL, KNCN, RPS2, COMMD3,
LRR1, SHLD2, TNIP3, EMB, RAX, TMEM123, NID2, TSPAN9, ADAM17, PPP1R15B, DOK1, PHF13, DDX42, HOOK2, INO80, PPP1R1A, PTPRT, KAT2A, MDK, CDKN1B, MGAT4C, TLR3, CD200R1, HMGXB4, SMARCA2,
RPA2, CDKL3, GADD45G, PLEKHG3, IRX2, MAPK4, ATP5MC2, GAD2, LYSMD3, STMN1, GPD1L, ARMCX1, OCIAD2, ACP6, TNFRSF19, SCHIP1, PPEF2, ZFR, KBTBD3, BCAR3, HDAC7, GRAMD1A, HEXD, LCOR, MCRS1,
CA14, MYO7A, KIF21A, CLK4, AGFG1, GLRA2, SEL1L3, HEXB, SALL1, ARHGAP8, CREB5, SH3BP1, EIF1, ELOVL6, MBTPS2, GSTA4, ZMYND8, ACAP1, TRIP10, EPHB4, DLGAP2, PPM1B, CCDC158, LAMA5, ITGB1BP1,
ATXN2, RAB11B, ENPP3, SLC25A40, M1AP, GMEB1, LRIG3, TNRC6B, GRIK3, FBP2, H4C14, MGAT3, C1QTNF9, NODAL, VGF, MEMO1, DNAH5, CCDC85A, AMACR, PPT1, ZFPM1, HMG20A, NR6A1, NKX1-2, GRHL3,
NAT9, IDUA, VWF, POLR1H, MORF4L2, SLC5A1, SEC16A, EYA1, ZCCHC8, SCTR, PSD3, APC, BNIP1, CIDEA, LRRC28, RAB2B, CDH8, KCNG3, GRK3, TMEM79, DDHD1, TNIP1, RUNX1T1, ITPK1, AGO1,
GJB5, SEMA5B, KIF18A, ARID5B, MEF2D, PCDH8, VIM, FERMT1, TIGD2, TIPARP, AP2B1, SHC4, PRPS1, CCT8, CASZ1, CRTAC1, ZNF317, MAGI1, TYRO3, STAT4, ENOX1, BPHL, USP5, MTUS2, TYK2,
SPRY4, HOXB4, EPOP, MS4A10, PALM2AKAP2, TBX3, SLC6A15, SCAMP3, NAA80, DDX17, PDE4DIP, CCDC60, ZNF212, IL6ST, EPC2, NCAPH, HSD17B11, CSE1L, GNPNAT1, PDE8A, SP8, OPALIN, LNPEP, CMC2, FSTL1,
ATCAY, CXXC4, TMUB2, POGLUT3, G3BP1, ABHD11, PPP1R10, TMEFF1, WDR55, GALR2, SYPL2, ULK1, SLC44A3, THBS2, MOV10, TAGLN3, IGF2BP2, SHC1, DRC5, HK1, RPP25, MEGF9, PHF10, SLC15A1, CDCA7,
PCDHGB7, BCL6, LPAR6, ARHGAP28, TMEM140, SPAG7, MEF2B, ABCE1, ACVR2A, TMPRSS11A, USP11, CCDC187, SLC25A36, USP43, RALBP1, CADM1, ZNF143, H4C12, DNMBP, THOC7, LYG1, NEFL, PTPRO, DPPA4, MLXIP,
APBA2, LRRC34, LOC100652824, NIPAL1, DAG1, ZNF148, EIF2AK3, PEX12, SLC7A3, CASP6, ELMO1, MRFAP1, MAP4K4, SEMA3D, TSC22D4, SCN1A, NAA10, S100A13, VEGFC, TAF4, TBX4, BLNK, TRMT10A, RNF26, HMCES,
H2BC17, SLCO2A1, CRIPTO, DZIP1, TRIM45, AMD1P2, ZFP42, GPRASP1, LRCH4, CADM3, WAC, FCGR1A, NAA50, PPP2R1A, TMEM52B, SH3BP4, ACAA1, KIAA0753, MYH9, TRAF7, MCTS1, PGA5, HNRNPDL, STOX2, MIDN,
UBL7, TECTA, HS6ST2, RLIM, HOXB13, CD8B, MAP7, SPIRE1, CRYZL1, KCTD15, EML4, SRSF1, PDGFA, TECPR1, TMED1, RAC2, RHPN2, RGMA, OSTF1, MAFA, YWHAQ, TCEAL8, RHD, NFAM1, OGT,
CALU, NFKBIA, ATP6V1A, ADGRE5, CBX7, SH3KBP1, PFKP, RPA3, HORMAD2, OTUD7A, GRAP2, PAX9, REP15, S100A11, NPY, TPM4, WNT3, PTEN, NDUFAF3, CD47, HUWE1, GRAMD2B, TRIB2, ASNS, ANKRD10,
GRIA3, FLCN, ZBTB34, ETV5, CAPNS1, SELENOV, MREG, KANK4, TMEM108, OSBPL3, SLC15A4, SOCS2, SPARCL1, RFFL, SPC24, EIF4G3, MSX2, DND1, ASIC4, TIMD4, RMND5B, C19orf53, LMBRD2, ACKR4, SPRED2,
RAPGEF5, SOX6, SCGB3A1, RCC1L, C5orf15, SPSB2, DAZAP1, GPR153, HSP90AA1, SLC12A8, PRKAR2A, RAP1B, EZH2, RBPJ, TKTL2, MAP3K8, SP2, STARD13, STK39, SCD5, ATP6V0A2, HK2, SLC17A9, CCDC102A, TBC1D13,
FOXB1, HOXB1, TAF8, HNRNPA2B1, FGD4, POU6F2, MAT2B, UBE2B, BRWD1, TRH, EPB41L3, IFITM1, PDPK1, CHMP5, EIF5A, GRM8, DHRS3, PIPOX, MAGED1, PTGFRN, BUB1, TAPT1, CHCHD3, ANKRD52, TBP,
ARHGAP21, KLF3, SAMM50, BAIAP2, BCAT1, CCNE1, SLC6A7, DGKB, DIPK1C, DDIT3, FOXP1, STARD4, DPPA3, FLRT3, HIC2, MTHFR, RPS19, FZD8, CAMK2N1, ATG101, ZCCHC13, RPL21, CACNA2D1, FAM120C, PPP1R3B,
LATS2, H4C11, HK3, SLC45A4, IST1, EXT1, FLYWCH2, PLEKHH3, STIL, REEP3, EBF3, KLHL21, NRTN, VAV3, TMC8, MSLN, FHIT, DHX32, GATAD2B, FGFBP1, PLEKHA2, H2AZ1, PCCB, LDHB, SMS,
PLA2G4E, MYO5A, AGPAT5, RGS16, NOCT, SORBS1, NAPRT, YBX1, LY96, COX7B, INPPL1, KIFC3, MSH6, EPB41L4A, MRAS, RPL13, RAF1, SDHB, SYNCRIP, KRTAP13-1, B4GALT1, GPX4, CPSF4L, SERAC1, RASIP1,
URM1, MLX, NAB2, SLC9A2, CHEK2, WASL, C17orf67, AMZ2, ID1, USP1, MCL1, STAC2, SAMTOR, SMAD7, DEDD, AGTRAP, LARS1, ADCY5, DOCK5, OR52M1, RPS23, FAM3C, MGAT4A, OR2L2, LBX2,
CMAS, NANOG, SCARB2, HIP1, LIMCH1, SMPD1, PRRC2B, IREB2, DMD, WDR47, UCHL1, DALRD3, SEPSECS, MYCN, GSK3A, SARS1, SLC38A12, NOP56, UBE2K, AGBL4, CD40LG, SGK1, DNAI7, CKS2, SYNE2,
PELP1, ITGB6, METTL9, KDM8, PPP1R9B, NYAP1, H4C8, LPP, S100A1, OGA, OGFOD3, TMSB10, NFIB, CEP70, ABCD4, TRAPPC8, HELZ, GPC6, ITGA1, MOCOS, ATF6B, TRIM25, BOD1, MBLAC2, PHF8,
CASP3, NCF2, JADE1, PPP1R11, SPP1, PRMT8, ZIC5, PTPN13, KLHL32, PKIA, TRPM1, MZF1, ZW10, PGGHG, CAMK2B, ARL15, SRC, MAD1L1, CMKLR2, MYO3B, CD300LD, EXOSC5, KLHL26, SLC44A4, LRRTM3,
ACTC1, G6PC2, RAPGEF2, UHRF1, NCF1, PKMYT1, OLIG3, H2AC11, KCNH7, TMEM154, GLCCI1, RRAGD, GTF2IRD2, SLC39A14, MACO1, CHMP3, CLTC, FBXO27, KCNMB2, PRSS8, ARSA, PITPNC1, NSF, MCUB, DERL3,
AASDHPPT, USP10, C22orf15, FZD10, SLC14A2, TTN, ARL14EPL, HAUS2, KLF9, MIX23, RAB3IP, FZD2, UTS2R, LRRC23, SHISA2, TGFA, NHSL3, TIMP4, IGF2, TMEM106A, ESRRB, DBF4, MTRF1L, CCNI, CCDC47,
IL17RD, FSCN1, OLFML2A, EIF4A1, SNW1, CACHD1, PPP1R16A, LLGL2, VPREB3, SPOCK3, H3C3, MAK16, SALL4, ANAPC10, PIK3R1, CHD2, SWT1, SULF2, TAPBP, HSPA1L, NLGN2, CDX4, CBX5, GRM4, FUT2BP,
TNS3, WEE1, TLE4, SHF, ZKSCAN5, KHDRBS1, CHST8, LEKR1, PPM1K, TMEM232, ZNF169, RDX, TCF25, UBALD2, COMMD7, MPP7, FOXD4, PTPRZ1, PDGFRL, AQP11, RFX2, YIPF5, BCAS3, TNRC18, DDIT4L,
CLCN3, RAI14, CNGA3, PDHB, TCF7L2, MAML1, BARHL2, FGF10, ARCN1, MPEG1, CITED4, SLC6A1, HDIP1, SUDS3, ARMC12, PDLIM1, ZSWIM1, TGFBR3, FBXO36, IGFBP2, CKS1B, L3MBTL2, TOP3A, CHST15, TJP2,
PKD2, LRRC57, AKAP1, SLC35F2, FOXN4, TM2D2, CNOT11, SFRP5, UBB, MCF2L, BASP1, TEX264, ZNF205, PIK3CD, HEXA, MID1IP1, FGGY, DUSP6, PPP6R3, EGLN3, MSMB, TLE3, PDLIM4, H2AX, GDF3,
UPP2, TATDN2, AMD1, CDS1, MACROH2A2, TRIP12, ABCC4, DKK1, MAP3K3, SMCR8, HOPX, ZBTB7A, KDM4A, BCL2L14, CHCHD10, TTC23, LYRM9, MN1, EPB41L2, ABLIM1, P4HA3, STXBP4, GPA33, GIMAP4, BACH1,
EMC10, ZEB1, MEIS1, HS6ST1, NQO1, LARP7, BRMS1, MYBL2, GPR6, MYD88, KIF3A, PDCD7, ADAM19, ENTREP3, FAM221A, SPNS1, BTN2A2, H2BC15, KAT2B, ARMC10, RNF151, NOLC1, CNOT10, EIF4A2, E2F6,
RASL11B, TFE3, YARS2, POLR2A, SCYL2, RASSF3, LIMA1, ALDH2, CNN3, HOXD3, S1PR2, MAGT1, LIN28A, ATXN7L1, ADAMTS6, DST, TOMM40L, MEP1A, RERG, SLC16A2, TNK1, SPPL3, GEMIN7, THUMPD3, SERPINB1,
FEZ2, DNAAF3, ZBTB45, PATZ1, ATG10, NR0B1, HSPBAP1, ENO1, CALCA, GBX2, TCL1A, GRTP1, VRTN, HBS1L, C9orf50, SLC7A7, GTF2H5, HES3, FAHD1, OR51G2, BDNF, MSI2, DCP1B, TGM2, NEUROG2,
MLLT1, MBTPS1, HOXB6, NXPH3, EPB41, KRT8, SPAG9, USP12, RAB38, COX11, PVR, FLI1, FHIP2A, PRDM14, C19orf44, ADGRA2, GSDME, AGPAT1, MCTP2, HINFP, ASB6, OTUD7B, CA11, PPHLN1, PHIP,
PIGG, CFAP206, FNDC7, CPED1, CAPZB, CD38, NEK9, CTDSP2, TFPI, MAX, CDK12, STYXL2, FLAD1, ZNF280C, SLC27A2, PDK1, TCF3, CDCA2, B3GNT4, FNBP4, CALR3, BAHCC1, CIC, ARMCX5, TMEM125,
SMAD6, DAB2IP, DPP6, RBM15, ZCRB1, SERF2, ENOPH1, SECISBP2, ATP6V1F, NDC1, PHF12, CDKN1A, JARID2, HOXD4, IRF2BPL, TRMT1L, BCL9L, UTF1, TEX2, SPECC1L, FBXO15, ZIC2, OTX2, HEXIM1, KDM4B,
HESX1, KCNIP2, ACTN4, KATNB1, SLC1A1, GBE1, PCDHGB5, LHX1, ALG13, RNF5, CD68, SLC12A2, NEUROG1, FYRD1, MAP3K7, ZNF608, FGF21, SYNJ2, PCGF1, GSC, OLR1, DUSP19, NRF1, EPS15, CSPP1,
RANBP2, THAP2, SPIN1, CAPZA2, CDC42EP3, DPYSL4, USP48, SBK1, HOXA11, TOMM7, RBBP5, NTMT1, BRPF3, ATP5MF, UBAP2, LRPAP1, KLF12, LEF1, PTGS1, CNTNAP3, ECHDC2, ZNF280D, NIBAN1, TMEM60, ARRDC5,
HILPDA, KCMF1, MLST8, OTX1, TXNDC17, LRRC15, TRMT1, DLGAP1, HIBADH, PRKAB1, NRSN1, ZSCAN10, LIPH, MRM2, B3GALT4, TLNRD1, P2RX3, ZFP36L1, SEMA6C, GLUD1, PRRC2A, FASN, LRRIQ4, HSPA1B, TBC1D1,
SAXO6, GPRC5A, SLC38A4, PLTP, COX6B2, AXIN2, KMT2C, HNMT, CHRNA4, EVX1, BICRA, SNURF, WNT8A, GCLM, LONRF1, MCAM, VARS2, IER5L, TSHZ3, TDRKH, GSE1, PEF1, ACVR1, KIF5A, RIPK4,
RNASE12, MAS1, KLF2, MRTFA, SMAP2, EHF, ERAS, CWC15, UNCX, KCTD3, PTH1R, RADIL, HVCN1, RPS29, WRAP53, CEP152, TBL1XR1, SNAI3, METTL15, KRT12, NIT2, F11, MASP2, C9orf152, ZNHIT3,
NCOR2, TSPAN15, CENPN, CDH3, RFC5, ZNF106, H2BC3, RPS18, GNAT1, TNFRSF1B, DDR1, OLIG2, PTF1A, HDLBP, NUP35, BET1, TRAPPC11, TAF1, IFT70A, NOTCH1, SINHCAF, NFATC3, DHX9, STMN3, KCNC4,
THRA, UBL3, HEG1, DNAH8, TTC39B, LMO3, HMMR, FGF5, CLN6, TAC4, MAPKBP1, ALPL, ARK2N, NCAM1, CD24, NKX2-2, RPS6KA3, DIPK2A, TLE6, IL2RG, TMC6, GABRP, SKIDA1, TNRC6C, TEFM,
CDK14, NEUROD1, AMOTL2, PKM, AMDHD2, APOBEC1, CASQ2, DNAJC6, SNX10, TMEM256, PDGFRA, SNAP23, IGF2BP3, MRI1, ETFRF1, TRIM8, XIRP2, RPRD2, PHTF2, MMP11, SGMS1, H3C2, KDM4D, MMP25, OPN3,
GSTA2, ZNF444, NDRG4, CAMKMT, REST, KDELR3, NUDT1, FBLIM1, KHDC3L, MLLT10, CSNK1E, ZNF385A, HAX1, DET1, RCAN1, C2CD5, TMEM150A, GIGYF2, PGAP6, DDIT4, PIM1, LAMC3, TARS2, HNRNPL, DMKN,
ITGB5, H2AC4, POU2F3, SPRED1, ZFP57, CHST10, SEMA4B, DCC, CENPI, TFAP2A, RIMOC1, MPP2, MNX1, SYNM, SP3, POU5F1, TMEM87B, RPS6KA2, SLC39A10, GID8, TMEM167B, PLIN3, WDR82, RAPGEFL1, PKDCC,
ADORA2B, SLCO5A1, ZNF219, RHOF, PHC1, CHD7, GPR19, DYNLT2, VPS52, INVS, TRIM36, SIGLEC8, DPYSL3, YWHAG, DUS3L, BCO2, PDE8B, GATA3, F2RL1, MMGT1, TRIT1, ABHD2, GNRH1, HHIP, SUMO3,
RABGAP1L, ZFP1, PSMB1, ACKR3, ZNF428, NKX3-2, OS9, DCUN1D3, RBFOX2, CCND3, CD86, MEOX2, DCTN4, PRRX2, PEX14, GPR21, IMPA2, NAV2, SOCS3, ONECUT1, ZFC3H1, HYAL1, RFX4, KSR1, LONRF2,
TWSG1, CIPC, PEG10, PDE1A, CCDC12, NLGN3, HOXD12, TCIM, CRYGD, SPARC, SLC12A6, EDN1, ITGA9, ANKRD35, PRSS30P, VIT, ASF1B, SFRP1, ELAVL2, SLC7A9, TVP23B, PECAM1, PORCN, AEBP2, LCA5L,
TFAP2C, FAM135B, LEFTY2, TRERF1, DDC, RBBP7, UBA3, KLHDC7A, AURKA, DNMT3B, CRMP1, ROBO1, MED12, KLHL5, GPR108, ZCCHC7, TMEM144, CST3, TUBB2B, SPRY2, SNX11, SPIC, FRYL, TBC1D9, MAP10,
PRRG4, KCNJ16, DGKQ, SACS, ANXA6, CLRN1, SASH1, IFITM2, NRIP1, MYL12A, LOXL4, GJB3, SPTLC2, PCDHGA11, NKX6-1, ZNF182, PIRT, GPR83, MRPS18B, RARG, BCL11A, NR2C2AP, HSCB, KCNN2, H3C11,
EPC1, CCNL2, METTL6, MKRN1, MAVS, H2BC6, LAMA1, RAB5A, MTCL3, RGS12, XRN2, TIGD5, ADGRG5, GPC4, AGER, ATP11B, SLIT2, CLDN4, RIC8B, MXRA7, FOXH1, DLL1, CALCB, KCNIP4, FGFR1,
BTBD3, NKAIN4, STRA6, SESN3, DPPA2, HSPA9, DELE1, FANCC, SNX13, BAIAP2L1, PRR13, TRAF4, DEFB1, GOLPH3, PGM3, RYBP, L1TD1, FRS2, TCEA3, HROB, TP53, PDHA1, ZNF397, EMC8, CCHCR1,
LDB1, H2BP2, USP28, HOXC12, DDAH1, AKAP19, ACTN1, FUT9, MAPKAP1, SLC12A4, RTP4, SLC5A11, ARFGEF3, ZNF436, ITGB8, PEAK1, CNGA1, STK38L, ITGB3, INTS2, NFKBIZ, FAM131A, SGO1, SCGN, ANKRD55,
OTOP1, SPRY1, TP53INP2, UBR5, IKZF1, VGLL4, NOTCH4, UTRN, DUSP1, LGR4, SLC16A6, FAM162A, EPN2, HTR1B, ZNF536, MTUS1, ATN1, NDST1, LEFTY1, EPCAM, LRRC18, MLH3, LENG8, RHBDD2, DYRK3,
UFM1, TEX36, CDCA3, TMEM97, CLMB, SLC30A3, IRX4, SCRT1, CIART, IGF1, GPR50, CCND2, EVC2, KCTD9, CENPA, NAGK, LURAP1L, AMOT, SRGAP3, CSRNP1, ARHGAP17, LYRM1, SLC9A9, EIF4B, SRP68,
RGMB, UBE2V2, GSX1, ZBTB16, ZC3H12A, G2E3, UHRF2, NUP153, EHD4, HSP90AB1, IFITM5, RPS10, IQCK, DPPA5, ABL1, B3GNT1, NBR1, PTPN2, HPS4, RMND5A, DRC8, SMG5, RAVER1, TMEM132D, FOXA2,
LRRN2, KMT5C, ELAVL4, HS3ST3B1, PAX6, SRMS, PPP1R35, KBTBD8, SNRPN, PRIMPOL, YY2, TPD52, N4BP3, WSB2, TRIM71, SESN2, RPL10, RBM14, SERBP1, CDYL, ACOT1, NFE2L1, CHPT1, COQ2, SCN3A,
JAM2, GALNT1, GNA13, KRTDAP, KDM3A, PDE7A, TNFSF9, FTL, ZFAND2A, OSBPL1A, TCEAL9, CAPRIN1, APOA2, SP1, ECT2, NPTX2, HSH2D, CCNB3, SLC25A53, NRAS, CNST, TCP11X2, SLC29A1, YPEL5, RNF32,
CITED2, TNFAIP8, GNA14, GRSF1, ASXL1, GPR87, JAG1, RAB11FIP2, SKAP2, NR2E1, PLLP, TMSB4X, NKX2-8, SLC37A1, ANKLE2, TPM3, VCAN, ELL3, CYCS, CDSN, ZNF687, VDAC1, PIANP, FGFR2, ROR1,
SCAF4, PAK4, TUBB3, SAPCD1, COL18A1, SLC13A2, SSBP3, CBX1, CAST, SKA2, OSBPL6, KRT1, LOXL3, RETSAT, TBC1D8B, ANKRD6, KDM2B, TDRD3, POR, UBE2Z, SUN1, CEP120, ENPP2, UPRT, FKBPL,
SUSD6, FUBP3, SLC27A3, MCF2, PLD4, ATP2A2, HMGXB3, KIF23, CSTF1, PARP1, TMOD3, CDX1, VTA1, GJA1, ANK3, TCF7, FNDC11, RIGI, RAB20, DGKE, NKIRAS2, ETV1, ENAH, LUZP1, IL20RA,
SPIRE2, TRIM2, ADK, ACTRT2, DLGAP3, ING1, ELMOD3, HMGCR, ST8SIA1, EPHA1, IGSF1, ADAP1, PLCG2, KIF11, AP2A1, ADRB3, SLC38A1, ITGAV, RIPPLY1, TCEA1, AHCY, CCN2, PLEKHA7, DLL4, CSNK1A1,
CORO6, FGF1, MLLT6, UBE2D2, STAT3, ZBTB22, TESK2, KDM3B, ATP1A1, SLMAP, FBXL13, ATP10D, DUSP12, DDX39B, CFP, RNF13, GSX2, RPRM, TMEM168, DENND2C, ZNF296, TENM4, CXXC5, MOBP, NAT8,
GUCA2A, SH3RF1, SPATS1, DMXL1, DBP, NTN1, PLSCR1, HCK, ZFAND5, PCDHGA9, DUSP4, PALLD, EZR, GRB2, PURA, HYAL3, DIDO1, ATP5MG, ALG14, KIT, ARNT, KAT7, SLC7A8, ATAT1, STK35,
GAMT, PREPL, PRR11, CCDC33, LRRC2, TNK2, RAPGEF3, RCAN3, FAM234B, RIF1, APBA1, GIP, HOXB2, ZNF704, NCOA4, DMTN, HOXD11, MOB4, CHLSN, HLF, PDZK1, MAP4K3, CDC42EP4, SMG7, PLEKHA1,
KPNB1, USP39, MFSD6, STK40, EPHX2, CEP112, SIRPA, CYP4F3, SNAI1, SHROOM3, C21orf91, TLX2, CALD1, NFE2L2, AKTIP, COBL, TENT2, KLHL34, ZDHHC14, SLC43A1, ELOC, PHACTR1

Set: ChIP_NANOG_18347094
Study: PMID:18347094
